GO term: detection of muramyl dipeptide
Species: Canis lupus familiaris
Database: Gene Ontology annotations
Description: The series of events in which a muramyl dipeptide stimulus is received by a cell and converted into a molecular signal. Muramyl dipeptide is derived from peptidoglycan.
Identifier: GO:0032498
Parent terms: is a response to muramyl dipeptide; is a detection of peptidoglycan
Aspect: biological process
Evidence codes: IEA electronic annotation

Genes annotated directly (1):
- NOD2 (nucleotide binding oligomerization domain containing 2): involved in, IEA
